# leukemias

Organism: Homo sapiens
Source: Harmonizome dataset GeneRIF Biological Term Annotations
Set type: biological term
Association: gene-biological term associations from literature-supported statements describing functions of genes
Measurement: association by literature curation

A cancer that affects the blood or bone marrow characterized by an abnormal proliferation of blood cells.. A progressive, malignant disease of the blood-forming organs, characterized by distorted proliferation and development of leukocytes and their precursors in the blood and bone marrow. Leukemias were originally termed acute or chronic based on life expectancy but now are classified according to cellular maturity. Acute leukemias consist of predominately immature cells; chronic leukemias are composed of more mature cells. (From The Merck Manual, 2006)|A malignant (clonal) hematologic disorder, involving hematopoietic stem cells and characterized by the presence of primitive or atypical myeloid or lymphoid cells in the bone marrow and the blood. Leukemias are classified as acute or chronic based on the degree of cellular differentiation and the predominant cell type present. Leukemia is usually associated with anemia, fever, hemorrhagic episodes, and splenomegaly. Common leukemias include acute myeloid leukemia, chronic myelogenous leukemia, acute lymphoblastic or precursor lymphoblastic leukemia, and chronic lymphocytic leukemia. Treatment is vital to patient survival; untreated, the natural course of acute leukemias is normally measured in weeks or months, while that of chronic leukemias is more often measured in months or years. (Experimental Factor Ontology, EFO_0000565)

Genes (148):
- RPL10 (ribosomal protein L10)
- IDH1 (isocitrate dehydrogenase (NADP(+)) 1)
- CREBBP (CREB binding lysine acetyltransferase)
- CD79A (CD79a molecule)
- CBFB (core-binding factor subunit beta)
- CD14 (CD14 molecule)
- BRAF (B-Raf proto-oncogene, serine/threonine kinase)
- PTPRC (protein tyrosine phosphatase receptor type C)
- XPO1 (exportin 1)
- ABCB1 (ATP binding cassette subfamily B member 1)
- BCR (BCR activator of RhoGEF and GTPase)
- CNOT3 (CCR4-NOT transcription complex subunit 3)
- PVR (PVR cell adhesion molecule)
- TNFRSF1A (TNF receptor superfamily member 1A)
- SETD2 (SET domain containing 2, histone lysine methyltransferase)
- CCND1 (cyclin D1)
- MAP2K1 (mitogen-activated protein kinase kinase 1)
- MIR155 (microRNA 155)
- HLA-A (major histocompatibility complex, class I, A)
- VEGFA (vascular endothelial growth factor A)
- NOTCH1 (notch receptor 1)
- HOXA9 (homeobox A9)
- IL2RA (interleukin 2 receptor subunit alpha)
- TNFSF10 (TNF superfamily member 10)
- NCAM1 (neural cell adhesion molecule 1)
- PBX1 (PBX homeobox 1)
- RUNX1T1 (RUNX1 partner transcriptional co-repressor 1)
- HLA-B (major histocompatibility complex, class I, B)
- ASXL1 (ASXL transcriptional regulator 1)
- TP53 (tumor protein p53)
- EZH2 (enhancer of zeste 2 polycomb repressive complex 2 subunit)
- CDKN1B (cyclin dependent kinase inhibitor 1B)
- PICALM (phosphatidylinositol binding clathrin assembly protein)
- FBXW7 (F-box and WD repeat domain containing 7)
- IL7R (interleukin 7 receptor)
- CADM1 (cell adhesion molecule 1)
- IDH2 (isocitrate dehydrogenase (NADP(+)) 2)
- USP44 (ubiquitin specific peptidase 44)
- H3-3A (H3.3 histone A)
- ABL1 (ABL proto-oncogene 1, non-receptor tyrosine kinase)
- STAG2 (STAG2 cohesin complex component)
- MTHFR (methylenetetrahydrofolate reductase)
- TAC1 (tachykinin precursor 1)
- CDKN2A (cyclin dependent kinase inhibitor 2A)
- MN1 (MN1 proto-oncogene, transcriptional regulator)
- TCL1A (TCL1 family AKT coactivator A)
- SRSF2 (serine and arginine rich splicing factor 2)
- PECAM1 (platelet and endothelial cell adhesion molecule 1)
- KAT6A (lysine acetyltransferase 6A)
- TNF (tumor necrosis factor)
- STAT5B (signal transducer and activator of transcription 5B)
- NRP2 (neuropilin 2)
- DROSHA (drosha ribonuclease III)
- CSF1R (colony stimulating factor 1 receptor)
- TIMP3 (TIMP metallopeptidase inhibitor 3)
- HSP90AB1 (heat shock protein 90 alpha family class B member 1)
- PLEKHG2 (pleckstrin homology and RhoGEF domain containing G2)
- TLX3 (T cell leukemia homeobox 3)
- PAX5 (paired box 5)
- RAG2 (recombination activating 2)
- TET2 (tet methylcytosine dioxygenase 2)
- DHX32 (DEAH-box helicase 32 (putative))
- CD163 (CD163 molecule)
- CTLA4 (cytotoxic T-lymphocyte associated protein 4)
- HLA-DOA (major histocompatibility complex, class II, DO alpha)
- DNMT1 (DNA methyltransferase 1)
- MLLT10 (MLLT10 histone lysine methyltransferase DOT1L cofactor)
- SOX11 (SRY-box transcription factor 11)
- BCL2 (BCL2 apoptosis regulator)
- LMO2 (LIM domain only 2)
- MLLT1 (MLLT1 super elongation complex subunit)
- PRAME (PRAME nuclear receptor transcriptional regulator)
- WT1 (WT1 transcription factor)
- TNFRSF10A (TNF receptor superfamily member 10a)
- NRP1 (neuropilin 1)
- FLT3 (fms related receptor tyrosine kinase 3)
- HIF1A (hypoxia inducible factor 1 subunit alpha)
- IKZF3 (IKAROS family zinc finger 3)
- FLT1 (fms related receptor tyrosine kinase 1)
- AGA (aspartylglucosaminidase)
- CXCL12 (C-X-C motif chemokine ligand 12)
- SLC22A16 (solute carrier family 22 member 16)
- BEX2 (brain expressed X-linked 2)
- CASP8 (caspase 8)
- CMTM5 (CKLF like MARVEL transmembrane domain containing 5)
- CRLF2 (cytokine receptor like factor 2)
- IGF2 (insulin like growth factor 2)
- PHF6 (PHD finger protein 6)
- KLF4 (KLF transcription factor 4)
- SPOP (speckle type BTB/POZ protein)
- BMI1 (BMI1 proto-oncogene, polycomb ring finger)
- ADAR (adenosine deaminase RNA specific)
- IKZF2 (IKAROS family zinc finger 2)
- ETV6 (ETS variant transcription factor 6)
- SORL1 (sortilin related receptor 1)
- HLA-DOB (major histocompatibility complex, class II, DO beta)
- MDM2 (MDM2 proto-oncogene)
- BIRC5 (baculoviral IAP repeat containing 5)
- HMMR (hyaluronan mediated motility receptor)
- PRDM16 (PR/SET domain 16)
- ID1 (inhibitor of DNA binding 1)
- CXCR4 (C-X-C motif chemokine receptor 4)
- MIR125B1 (microRNA 125b-1)
- JAK2 (Janus kinase 2)
- DOK2 (docking protein 2)
- SPI1 (Spi-1 proto-oncogene)
- MECOM (MDS1 and EVI1 complex locus)
- FRYL (FRY like transcription coactivator)
- RPL5 (ribosomal protein L5)
- MYD88 (MYD88 innate immune signal transduction adaptor)
- TLX1 (T cell leukemia homeobox 1)
- HOXD3 (homeobox D3)
- SIRT7 (sirtuin 7)
- SELPLG (selectin P ligand)
- HOXA7 (homeobox A7)
- KIT (KIT proto-oncogene, receptor tyrosine kinase)
- RUNX1 (RUNX family transcription factor 1)
- ETS1 (ETS proto-oncogene 1, transcription factor)
- ID4 (inhibitor of DNA binding 4)
- SMPD3 (sphingomyelin phosphodiesterase 3)
- CUL2 (cullin 2)
- ENG (endoglin)
- TRAF3 (TNF receptor associated factor 3)
- MEN1 (menin 1)
- CAV1 (caveolin 1)
- NECTIN2 (nectin cell adhesion molecule 2)
- TRIM35 (tripartite motif containing 35)
- ID3 (inhibitor of DNA binding 3)
- FYN (FYN proto-oncogene, Src family tyrosine kinase)
- KMT2A (lysine methyltransferase 2A)
- LAT2 (linker for activation of T cells family member 2)
- HOXA10 (homeobox A10)
- BCL2L1 (BCL2 like 1)
- MEIS1 (Meis homeobox 1)
- CASP2 (caspase 2)
- NPM1 (nucleophosmin 1)
- H19 (H19 imprinted maternally expressed transcript)
- MAGEA3 (MAGE family member A3)
- ERG (ETS transcription factor ERG)
- AFF1 (ALF transcription elongation factor 1)
- MTCP1 (mature T cell proliferation 1)
- ID2 (inhibitor of DNA binding 2)
- HOXA5 (homeobox A5)
- FES (FES proto-oncogene, tyrosine kinase)
- KDR (kinase insert domain receptor)
- TCF3 (transcription factor 3)
- CNR2 (cannabinoid receptor 2)
- EPOR (erythropoietin receptor)
